# hexose transmembrane transport

Organism: Bos taurus
Source: Gene Ontology annotations
Aspect: biological process
Evidence codes: IEA electronic annotation

The process in which hexose is transported across a membrane. Hexoses are aldoses with a chain of six carbon atoms in the molecule.

Genes annotated directly: involved in, IEA (6):
- SLC5A3 (solute carrier family 5 member 3)
- SLC5A10 (solute carrier family 5 member 10)
- SLC5A9 (solute carrier family 5 member 9)
- SLC2A12 (solute carrier family 2 member 12)
- SLC5A11 (solute carrier family 5 member 11)
- FDFT1 (farnesyl-diphosphate farnesyltransferase 1)

Further genes annotated to more specific terms (21):
- SLC2A4 (solute carrier family 2 member 4)
- SLC2A2 (solute carrier family 2 member 2)
- HNF1A (HNF1 homeobox A)
- SLC5A1 (solute carrier family 5 member 1)
- SLC5A2 (solute carrier family 5 member 2)
- PDZK1IP1 (PDZK1 interacting protein 1)
- INS (insulin)
- SLC2A9 (solute carrier family 2 member 9)
- RAB4B (RAB4B, member RAS oncogene family)
- SLC2A3 (solute carrier family 2 member 3)
- SLC2A1 (solute carrier family 2 member 1)
- SLC5A4 (solute carrier family 5 member 4)
- SLC2A5 (solute carrier family 2 (facilitated glucose/fructose transporter), member 5)
- SLC2A8 (solute carrier family 2 member 8)
- SLC2A11 (solute carrier family 2 member 11)
- DHRS7C (dehydrogenase/reductase 7C)
- SLC45A1 (solute carrier family 45 member 1)
- LOC538810 (solute carrier family 2, facilitated glucose transporter member 3-like)
- SLC27A1 (solute carrier family 27 member 1)
- SLC2A10 (solute carrier family 2 member 10)
- ZDHHC7 (zinc finger DHHC-type palmitoyltransferase 7)

Identifier: GO:0008645
Parent terms: is a monosaccharide transmembrane transport
Child terms with annotated genes: fructose transmembrane transport (6); fucose transmembrane transport (1); galactose transmembrane transport (3); mannose transmembrane transport (1); hexose import across plasma membrane (17); D-glucose transmembrane transport (22)
